# GO0006112 energy reserve metabolic process

Organism: Homo sapiens
Source: miEAA, miRWalk GO mature

microRNAs (123):
hsa-let-7c-5p hsa-let-7g-5p hsa-miR-149-5p hsa-miR-124-3p hsa-miR-33b-5p hsa-miR-423-5p hsa-miR-218-5p hsa-miR-130b-5p hsa-let-7c hsa-miR-34c-5p hsa-let-7a-5p hsa-miR-10b-5p hsa-miR-17-5p hsa-miR-30c-5p hsa-miR-25-3p hsa-miR-877-5p hsa-miR-9-5p hsa-miR-429 hsa-miR-23b-3p hsa-miR-340-5p hsa-miR-339-5p hsa-miR-1296-5p hsa-let-7f-5p hsa-miR-877-3p hsa-miR-1268a
hsa-miR-423-3p hsa-miR-106b-5p hsa-miR-92a-3p hsa-miR-101-3p hsa-miR-193b-3p hsa-miR-296-3p hsa-miR-34b-3p hsa-let-7b-5p hsa-miR-324-3p hsa-miR-215-5p hsa-miR-135a-5p hsa-miR-22-3p hsa-miR-103a-3p hsa-miR-155-5p hsa-miR-130b-3p hsa-miR-222-3p hsa-miR-378a-5p hsa-miR-30a-5p hsa-miR-19b-3p hsa-miR-30b-5p hsa-miR-93-5p hsa-miR-148b-3p hsa-miR-337-3p hsa-miR-15b-5p hsa-miR-361-5p
hsa-miR-197-3p hsa-miR-122-5p hsa-miR-20a-5p hsa-miR-320b hsa-miR-1-3p hsa-miR-128-3p hsa-miR-589-3p hsa-miR-133a-3p hsa-miR-375-3p hsa-miR-99a-5p hsa-miR-1229-3p hsa-miR-335-5p hsa-miR-26a-5p hsa-miR-421 hsa-miR-34b-5p hsa-miR-204-5p hsa-miR-18a-3p hsa-miR-24-3p hsa-miR-615-3p hsa-miR-23a-3p hsa-miR-106a-5p hsa-miR-331-3p hsa-miR-1226-3p hsa-miR-449c-5p hsa-miR-26b-5p
hsa-miR-182-5p hsa-miR-424-5p hsa-miR-590-3p hsa-miR-7-5p hsa-miR-196b-5p hsa-miR-100-5p hsa-miR-2110 hsa-miR-10a-5p hsa-miR-769-3p hsa-let-7e-5p hsa-miR-1262 hsa-miR-365a-3p hsa-miR-1260b hsa-miR-33a-5p hsa-miR-320a-3p hsa-miR-935 hsa-miR-484 hsa-miR-324-5p hsa-miR-93-3p hsa-miR-326 hsa-miR-21-5p hsa-miR-192-5p hsa-miR-16-5p hsa-miR-378a-3p hsa-miR-744-5p
hsa-miR-106b-3p hsa-miR-451a hsa-miR-32-5p hsa-miR-96-5p hsa-miR-1303 hsa-miR-145-5p hsa-miR-29c-3p hsa-miR-518b hsa-miR-24-2-5p hsa-miR-125b-5p hsa-miR-505-3p hsa-miR-98-5p hsa-miR-1301-3p hsa-miR-10a-3p hsa-miR-27b-3p hsa-miR-17-3p hsa-miR-15a-5p hsa-miR-34a-5p hsa-miR-92b-3p hsa-miR-942-5p hsa-miR-3198 hsa-let-7d-5p hsa-miR-186-5p
